Organism: Homo sapiens
Source: miEAA, NPInter mature

microRNAs (6):
hsa-miR-1292-5p, hsa-miR-1912-3p, hsa-miR-93-3p, hsa-miR-4256, hsa-miR-631, hsa-miR-504-5p

microRNA set: MANEAL
